MED8 (Homo sapiens): relations recorded in MSigDB transcription factor motif sets

MED8 has its expression controlled by ELK1; ETS1; FOXF2; FOXO1; FOXO4; GABPB1; HNF4A; MYOD1; NR2F2; PITX2; PPARA; SRY; TFDP1.